Srpr
Mus musculus, miEAA, miRTarBase mature

microRNAs (2):
mmu-miR-34b-5p, mmu-miR-7b-5p
